Organism: Saccharomyces cerevisiae S288C
Source: Gene Ontology annotations
Aspect: biological process
Evidence codes: IBA biological aspect of ancestor; IMP mutant phenotype

Genes annotated directly (2):
- HVG1 (putative GDP-mannose transporter): involved in, IBA
- VRG4 (GDP-mannose transporter): involved in, IMP PMID:9395539; IBA

GO term: GDP-mannose transmembrane transport
The process in which GDP-mannose is transported across a membrane.
Identifier: GO:1990570
Parent terms: is a purine nucleotide-sugar transmembrane transport
